GO term: tRNA 2'-phosphotransferase activity
Species: Xenopus laevis
Database: Gene Ontology annotations
Description: Catalysis of the reaction: 2'-phospho-[ligated tRNA] + NAD+ = mature tRNA + ADP ribose 1'',2''-phosphate + nicotinamide + H2O. This reaction is the transfer of the splice junction 2-phosphate from ligated tRNA to NAD+ to produce ADP-ribose 1'-2' cyclic phosphate.
Identifier: GO:0000215
Parent terms: is a phosphotransferase activity, alcohol group as acceptor; is a catalytic activity, acting on a tRNA
Aspect: molecular function
Evidence codes: IEA electronic annotation

Genes annotated directly (1):
- trpt1.L (tRNA phosphotransferase 1 L homeolog): enables, IEA
